Compound: AV-101
Species: Homo sapiens
Database: DGIdb

Targets (7):
- GRIN1 (glutamate ionotropic receptor NMDA type subunit 1): inhibitor; ChEMBL
- GRIN2A (glutamate ionotropic receptor NMDA type subunit 2A): inhibitor; ChEMBL
- GRIN2B (glutamate ionotropic receptor NMDA type subunit 2B): inhibitor; ChEMBL
- GRIN2C (glutamate ionotropic receptor NMDA type subunit 2C): inhibitor; ChEMBL
- GRIN3A (glutamate ionotropic receptor NMDA type subunit 3A): inhibitor; ChEMBL
- GRIN3B (glutamate ionotropic receptor NMDA type subunit 3B): inhibitor; ChEMBL
- GRIN2D (glutamate ionotropic receptor NMDA type subunit 2D): inhibitor; ChEMBL
